Organism: Homo sapiens
Source: DisGeNET, all sources
Class: Disease or Syndrome

Score 0.3 or more (4):
- SCN4A (sodium voltage-gated channel alpha subunit 4)
- CACNA1S (calcium voltage-gated channel subunit alpha1 S)
- ATP1A2 (ATPase Na+/K+ transporting subunit alpha 2)
- KCNE3 (potassium voltage-gated channel subfamily E regulatory subunit 3)

Score below 0.1, mostly text-mined (15):
DPYD, DPYS, KCNJ2, RYR1, KCNJ18, ADRB2, BCHE, CLCN1, GABRA3, GJB1, FXYD1, KCNQ5, TNS3, PRRT2, STAC3

Disease: Hypokalemic periodic paralysis
UMLS: C0238358
